Organism: Mus musculus
Source: miEAA, GO Annotations indirect mature

microRNAs (8):
mmu-miR-1199-5p, mmu-miR-329-3p, mmu-miR-465a-5p, mmu-miR-466i-3p, mmu-miR-5135, mmu-miR-465b-5p, mmu-miR-362-3p, mmu-miR-465c-5p

microRNA set: regulation of type II interferon-mediated signaling pathway (GO:0060334)
